Organism: Mus musculus
Source: Alliance of Genome Resources disease annotations
Evidence codes: IEA electronic annotation

Associated genes (1):
- Pax6 (paired box 6): implicated via orthology, IEA based on PAX6 (Hsa)

Disease: foveal hypoplasia 1
A retinal disease characterized by foveal hypoplasia with decreased visual acuity, nystagmus and lack of aniridia that has material basis in heterozygous mutation in the PAX6 gene on chromosome 11p13.
Identifier: DOID:0070530
Synonyms: FOVEAL HYPOPLASIA 1 WITH OR WITHOUT ANTERIOR SEGMENT ANOMALIES; foveal hypoplasia 1 with or without anterior segment anomalies and/or cataract; Foveal Hypoplasia and Presenile Cataract Syndrome; Foveal hypoplasia, congenital nystagmus, corneal pannus, and presenile cataracts; foveal hypoplasia, presenile cataract; foveal hypoplasia with or without anterior segment anomalies
Parent terms: is a autosomal dominant disease; is a syndrome; is a corneal dystrophy; is a retinal disease; is a cataract; is a Foveal Hypoplasia
